# neurodevelopmental disorder with involuntary movements

Organism: Mus musculus
Source: Alliance of Genome Resources disease annotations
Evidence codes: IEA electronic annotation; TAS traceable author statement

A movement disease characterized by delayed psychomotor development and infantile or childhood onset of hyperkinetic involuntary movements, including chorea and athetosis that has material basis in heterozygous mutation of the GNAO1 gene on chromosome 16q13.

Associated genes (1):
- Gnao1 (guanine nucleotide binding protein, alpha O): implicated, TAS (Gnao1<em2Rneu>) PMID:31907305 | implicated via orthology, IEA based on GNAO1 (Hsa)

Identifier: DOID:0112276
Synonyms: NEDIM
Parent terms: is a autosomal dominant disease; is a movement disease; is a Neurodevelopmental Disorders
